# TG(20:3(5Z,8Z,11Z)/22:5(4Z,7Z,10Z,13Z,16Z)/20:3n6)

Organism: Homo sapiens
Source: Harmonizome dataset HMDB Metabolites of Enzymes
Set type: metabolite
Association: protein-metabolite associations by manual literature curation
Measurement: association by literature curation

Genes (34):
- PNLIP (pancreatic lipase)
- MOGAT2 (monoacylglycerol O-acyltransferase 2)
- DGAT2 (diacylglycerol O-acyltransferase 2)
- PNPLA4 (patatin like domain 4, phospholipase and triacylglycerol lipase)
- CPT2 (carnitine palmitoyltransferase 2)
- LIPF (lipase F, gastric type)
- MGLL (monoglyceride lipase)
- CD36 (CD36 molecule (CD36 blood group))
- CEL (carboxyl ester lipase)
- LIPG (lipase G, endothelial type)
- CETP (cholesteryl ester transfer protein)
- MOGAT3 (monoacylglycerol O-acyltransferase 3)
- CPT1B (carnitine palmitoyltransferase 1B)
- PNPLA3 (patatin like domain 3, 1-acylglycerol-3-phosphate O-acyltransferase)
- CES1 (carboxylesterase 1)
- P4HB (prolyl 4-hydroxylase subunit beta)
- APOB (apolipoprotein B)
- LIPC (lipase C, hepatic type)
- PLB1 (phospholipase B1)
- LPL (lipoprotein lipase)
- SLC27A1 (solute carrier family 27 member 1)
- MTTP (microsomal triglyceride transfer protein)
- APOA4 (apolipoprotein A4)
- MOGAT1 (monoacylglycerol O-acyltransferase 1)
- PNLIPRP1 (pancreatic lipase related protein 1)
- APOA5 (apolipoprotein A5)
- DGAT1 (diacylglycerol O-acyltransferase 1)
- PNLIPRP2 (pancreatic lipase related protein 2 (gene/pseudogene))
- APOA1 (apolipoprotein A1)
- LIPE (lipase E, hormone sensitive type)
- APOE (apolipoprotein E)
- CPT1A (carnitine palmitoyltransferase 1A)
- APOC3 (apolipoprotein C3)
- LIPA (lipase A, lysosomal acid type)

Link: http://www.hmdb.ca/metabolites/HMDB51271
